Organism: Mus musculus
Source: Gene Ontology annotations
Aspect: molecular function
Evidence codes: IBA biological aspect of ancestor; IEA electronic annotation; ISO sequence orthology

Genes annotated directly (1):
- Dhcr24 (24-dehydrocholesterol reductase): enables, IBA; IEA; ISO

GO term: Delta24(24-1) sterol reductase activity
Catalysis of the reaction: ergosterol + NADP+ = ergosta-5,7,22,24(24(1))-tetraen-3beta-ol + H+ + NADPH.
Identifier: GO:0000246
Synonyms: D24(24-1)-sterol reductase activity; sterol delta-24(28) methylene reductase activity; sterol delta-24(28) reductase activity
Parent terms: is a oxidoreductase activity, acting on the CH-CH group of donors, NAD or NADP as acceptor
